# superoxide-generating NADPH oxidase activator activity

Organism: Danio rerio
Source: Gene Ontology annotations
Aspect: molecular function
Evidence codes: IBA biological aspect of ancestor; IEA electronic annotation

Binds to and increases the activity of the enzyme superoxide-generating NADPH oxidase.

Genes annotated directly (4):
- ncf4 (neutrophil cytosolic factor 4): enables, IEA; IBA
- noxo1b (NADPH oxidase organizer 1b): enables, IEA; IBA
- sh3pxd2aa (SH3 and PX domains 2Aa): enables, IBA
- sh3pxd2b (SH3 and PX domains 2B): enables, IEA

Identifier: GO:0016176
Parent terms: is a enzyme activator activity
